# endopeptidase activity

Organism: Homo sapiens
Source: Harmonizome dataset GO Molecular Function Annotations 2015
Set type: molecular function

Catalysis of the hydrolysis of internal, alpha-peptide bonds in a polypeptide chain. (Gene Ontology, GO_0004175)

Genes (411):
ADAMTS14, CTSF, ATG4A, USP17L22, ASTL, MMP26, MMP10, CELA1, TMPRSS11E, CAPN14, PRSS41, LMLN, TASP1, TMPRSS4, MMP19, CAPN11, PLG, CASP2, MMP20, ECE2, PRSS46P, ADAM19, USP22, FURIN, ADAMTS13,
CLPP, PRSS55, KLK9, PIP, PRSS37, F10, KLK4, USP30, PSMB11, MMP13, ECEL1, ADAMTS20, PSMB6, MEP1A, PSMA3, PRSS56, USP6, MMP3, ADAM28, PIGK, ADAMTS17, AZU1, TMEM59, PAPLN, ADAM12,
PEF1, MASP1, MBTPS2, PRSS2, ADAMTS15, HPN, MALT1, APH1A, CAPN15, PHEX, SFRP1, PGA4, CFLAR, PLAT, USP5, CAPN13, USP47, IDE, PSMB10, SRI, DPP4, ADAM22, KLK2, MMP8, NRIP3,
ADAMTSL5, ADAM2, ADAMTS4, GZMH, CAPNS1, BACE2, ADAMTS3, MMP12, ST14, CASP3, PRSS1, ATG4D, PSMA2, ADAM29, C1S, MMP27, USP35, TMPRSS5, CAPN9, CELA3A, TMPRSS11B, RCE1, OVCH1, TPSD1, PROC,
PSMB2, CTSL, PRSS3, ACE, USP11, ADAMTS19, ADAM30, PRSS57, FAP, USP38, KEL, PSMB7, USP36, TMPRSS2, ADAMTS16, TLL1, OMA1, F2, KLK5, ADAMTS1, PLAU, PRSS45P, ADAM15, USP1, MST1,
CTSD, P4HB, USP8, RHBDF1, ECE1, USP13, MMP17, PSMB4, PRSS36, MASP2, PSMA5, NAPSA, TINAG, USP44, CTRC, HTRA1, CTSG, MME, USP12, TMPRSS15, RHBDL2, HTRA4, CAPN2, PRSS8, ADAM8,
F9, ELANE, TRAPPC12, SPPL2C, MMEL1, MMP9, KLK13, PARL, CORIN, ADAM18, CTSS, F12, ADAM7, PRSS53, USP37, USP18, NLN, CFD, PSMA7, NRDC, USP42, PAPPA, CASP12, PREP, GZMA,
PCSK9, PCSK2, PRSS27, DDI2, PRSS48, USP17L18, THOP1, MMP25, ACR, CASP8, TLL2, USP4, CAPN10, C1RL, USP9Y, PCSK5, USP17L5, USP25, TPP2, MBTPS1, ADAMTSL4, PCSK6, ADAMTS8, KLK11, CASP14,
THSD4, PSMB8, TMPRSS6, PRSS58, UQCRC2, CAPN6, USP19, SENP1, KLK3, CTSV, USP9X, YME1L1, CFB, USP29, TMPRSS12, CTSB, USP43, ADAMTS5, KLK10, SPPL3, CPS1, BMP1, MMP7, PSMB3, PRSS22,
MMP14, PCSK7, PCSK1, MEP1B, UCHL1, CASP9, ADAM10, PRTN3, RHBDF2, ADAM32, ADAMTSL2, TPP1, CASP7, USP20, F5, CLC, ADAM9, TMPRSS7, PRSS42P, HM13, PSMA6, PROZ, RHBDD1, ADAM23, TMPRSS3,
TRABD2A, CASP1, PRSS38, USP48, USP17L2, ADAM21, USP21, PRSS50, USP14, MMP15, ACE2, C1R, KLK15, F8, USP17L10, CAPN7, USP15, PDIA3, CTSH, ZMPSTE24, GZMB, USP51, PMPCB, HGF, TMPRSS11F,
RHBDD2, USP17L21, USP16, GZMK, PREPL, ADAMTS12, KLK8, USP17L20, SPPL2A, CTSE, BLMH, YBEY, GZMM, ADAMTS18, USP34, USP17L19, ATG4B, APEH, TMPRSS11A, CAPN5, F7, ATG4C, PSMA8, USP28, CASP4,
KLK7, HABP2, ADAMTS2, USP45, MIPEP, GCA, CAPN3, ADAM11, ADAMTS9, KLK12, CELA2A, CMA1, ADAM20, PSMA4, ADAM17, PRSS12, TPSAB1, ASPRV1, ADGB, MMP24, LONP1, PRSS33, CFI, PSMB5, USP40,
PSEN1, SPG7, CAPN8, USP7, USP2, USP49, ADAM33, PSEN2, KLK6, HTRA3, KLK14, RHBDL3, PGC, LTF, USP24, REN, CASP6, TMPRSS13, KLKB1, KLK1, SPPL2B, MMP23B, MMP2, CTSC, CTRL,
USP26, ADAMTS10, MMP28, C2, PDCD6, MST1L, USP10, DDI1, USP32, ADAMTS7, USP31, LGMN, PSMB9, CTSO, CELA3B, ATP6AP2, ADAMTS6, PCSK4, ATP23, HGFAC, CASP10, CTRB2, ADAMDEC1, TPSG1, NCSTN,
MMP1, RHBDD3, USP3, PMPCA, NRIP2, PSMA1, PGA5, CAPN1, CAPNS2, MMP21, LONP2, USP17L11, USP17L12, PRSS21, USP33, CELA2B, AFG3L2, BACE1, PITRM1, USP17L13, TMPRSS11D, CTSK, CASP5, TRABD2B, PSMB1,
MMP11, F11, MMP16, RHBDL1, HTRA2, TYSND1, TMPRSS9, USP17L17, CD46, CAPN12, PRSS54

Link: http://amigo.geneontology.org/amigo/term/GO:0004175
